GO term: protein kinase activator activity
Species: Xenopus laevis
Database: Gene Ontology annotations
Description: Binds to and increases the activity of a protein kinase, an enzyme which phosphorylates a protein.
Identifier: GO:0030295
Parent terms: is a kinase activator activity; is a protein kinase regulator activity
Child terms with annotated genes: protein tyrosine kinase activator activity (4); protein serine/threonine kinase activator activity (14)
Aspect: molecular function
Evidence codes: IEA electronic annotation; ISS sequence or structural similarity

Genes annotated directly (3):
- stk11.L (serine/threonine kinase 11 L homeolog): enables, IEA; ISS
- stk11.S (serine/threonine kinase 11 S homeolog): enables, IEA
- nek9.L (NIMA-related kinase 9 L homeolog): enables, ISS

Further genes annotated to more specific terms (18):
- cdk5r1.L (cyclin-dependent kinase 5, regulatory subunit 1 (p35) L homeolog)
- rad50.S (RAD50 homolog, double strand break repair protein S homeolog)
- stradb.L (STE20-related kinase adaptor beta L homeolog)
- grm5.S (glutamate receptor, metabotropic 5 S homeolog)
- cdk5r2.S (cyclin-dependent kinase 5, regulatory subunit 2 (p39) S homeolog)
- cdk5r2.L (cyclin-dependent kinase 5, regulatory subunit 2 (p39) L homeolog)
- nbn.L (nibrin L homeolog)
- rad50.L (RAD50 homolog, double strand break repair protein L homeolog)
- alkal2.L (ALK and LTK ligand 2 L homeolog)
- strada.S (STE20-related kinase adaptor alpha S homeolog)
- cdk5r1.S (cyclin-dependent kinase 5, regulatory subunit 1 (p35) S homeolog)
- topbp1.L (DNA topoisomerase II binding protein 1 L homeolog)
- cdk5r1l.L (cyclin-dependent kinase 5, regulatory subunit 1 (p35) like L homeolog)
- mnat1.L (MNAT1, CDK activating kinase assembly factor L homeolog)
- strada.L (STE20-related kinase adaptor alpha L homeolog)
- cdk5r1l.S (cyclin-dependent kinase 5, regulatory subunit 1 (p35) like S homeolog)
- alkal2.S (ALK and LTK ligand 2 S homeolog)
- alkal1.L (fALK and LTK ligand 1 L homeolog)
